microRNA set: negative regulation of DNA-binding transcription factor activity (GO:0043433)
Species: Rattus norvegicus
Database: miEAA, GO Annotations indirect mature

microRNAs (19):
rno-miR-21-5p, rno-miR-140-5p, rno-let-7d-5p, rno-miR-378a-3p, rno-let-7e-5p, rno-let-7a-5p, rno-miR-200a-3p, rno-miR-494-3p, rno-miR-106b-5p, rno-miR-320-3p, rno-miR-146b-5p, rno-miR-146a-5p, rno-miR-34a-5p, rno-miR-93-5p, rno-miR-138-5p, rno-miR-203a-3p, rno-miR-9a-5p, rno-miR-135a-5p, rno-miR-29b-1-5p
